NAC076 (AT4G36160) (part 1 of 4)
Arabidopsis thaliana, AGRIS AtRegNet

DAP-seq targets, PMID 27203113 (8764):
NHX1, AT2G05280, AT5G63290, AT2G22180, CYP98A3, CESA1, AT5G56400, AT2G37980, AT5G39430, PDX1.2, AT3G03080, EDA14, HSFB4, AT2G03270, AT5G56880, S1P, GRP9, LYK4, AT1G11410, CHX12, AT4G02030, NAC064, XERO1, AT2G16460, TAR2,
CKB4, AT5G03610, KCO2, ENA, AT1G78820, AT2G04810, LAC7, AT3G57020, IRX15-L, AT3G63020, AT3G03510, GLTP1, AT3G12540, WRKY26, GAMMA-TIP, AT3G31367, AT3G49840, iqd32, AT3G20220, AT3G25960, AGL56, BAN, MLO9, AT5G48550, AT4G06570,
LBD25, AT3G29630, ULI3, AT3G16350, AT3G44980, PHT1;4, CRK36, MEF20, AT4G37660, TGA7, AT2G46520, AT1G67060, ACT9, AT1G74870, EMB2756, BPS1, AT1G65130, AT2G40630, SAE2, AT3G20990, AT2G28150, AT1G15125, KAK, AT3G62336, AT4G31660,
BUD2, AT2G47970, AT3G45940, IAA31, ABCC12, AT1G23520, AT1G22080, AT1G78095, AT1G16225, BGLU46, SARK, AT5G51530, MSL9, AGL105, AT3G09100, AT4G13400, AT4G06608, GSTU2, AT5G20440, TOC33, AT4G11570, IGMT5, AGAL2, AT1G12390, ABCC14,
PANK2, AT4G16855, AT3G11773, SNX2b, NAP12, AT3G49450, AT5G40605, AT3G49800, UMAMIT34, AT5G53700, AT4G03285, FIE, DFB, SK42, SCC3, AT4G07950, AT1G11520, AT1G72131, OTP80, AT3G42820, AT2G19650, AT1G62880, AT4G27595, AT1G33925, AT4G10790,
WRKY12, CSY5, DAA1, AT1G10820, ROPGEF3, AT5G35753, AT1G69580, HKT1, AT5G27140, FLS2, AT3G31915, CRF9, AT1G33415, AT3G50300, AT1G62760, AT1G29320, AT3G45460, AT3G20160, AT2G29870, MBF1A, AT5G18940, CSK, JAZ5, AT1G21400, AT3G13130,
AT5G17590, AT3G43580, AT5G27889, PEPC1, AT3G58210, ABCG42, CRP4, UXS5, Hsp81.4, AT5G09300, AT3G47610, AT3G11350, AT1G23150, AT2G02780, LigB, MKK10, AT3G13228, AT4G18230, ATA27, AT2G25200, DGK3, AT2G39630, AT1G51790, AT5G58810, AT2G31050,
AT1G23052, AT4G00750, AT1G23570, CRK18, AT5G04700, AT1G23250, AT1G45100, AT4G26385, AT5G32072, AT2G21720, AT3G45180, AT3G50390, PUB24, AT2G34300, AT1G77660, CAB2, AT1G79470, AT1G28327, MPK1, AT2G01900, ABCG18, IQD13, AT5G35069, AT1G48953, CAT9,
OLEO4, AT1G62780, AT3G45670, AT5G01070, AT5G54661, AT5G35735, AT5G46310, AT4G02190, AGL43, AT1G20280, RHL1, AT5G25102, AT5G56460, AT2G28770, AT5G54865, NCED6, AT4G16790, AT1G13840, AT2G28085, PDCB4, TBL33, AT3G04330, EDA31, AT5G44760, CAX4,
CLE22, AT2G01360, BRL2, AT5G38383, AT5G47950, GATA20, AT5G34864, NRT2.2, OFP1, IBH1, ACT12, NUDT8, AT3G17280, AT5G56200, BCAT-2, AT3G43750, LOG2, AT4G02880, ADF9, AT3G24093, AT3G25030, AT5G11830, TDR1, CPL1, WRKY61,
EXPA14, KPL, AT3G05345, ERD9, AT1G18030, PTAC5, AT3G23480, AT1G31530, AT1G69570, AT4G13918, AT5G43175, AT5G16960, NAC103, CXE16, AT1G06330, AT1G64800, GR-RBP1, CYSB, RING1A, AT4G22592, 4CL8, LCR5, AT4G27052, AT3G15960, CCD8,
EXO70A3, AT4G35870, AT1G44180, AT1G28650, AT4G05494, AT2G05020, AT1G78150, AT3G44610, AT3G32387, HAM1, CIPK7, FC2, AT1G47705, IGMT4, EMB93, AGT2, AT5G37140, ERG28, MES11, AT4G39290, AT2G48060, CBSX5, CYP94D1, TBL25, AT1G14250,
AT1G53660, AT3G11964, CYP707A3, AT1G67120, ARF1, AT4G19510, AT2G41780, AT1G56150, AT1G33490, AT5G48900, PREP2, CDKB2;1, GSTU22, AT5G54010, GLP10, CYP89A6, AT3G13403, AT2G32820, ALS3, PLL1, AT2G10430, AT1G73950, CAO, RALFL6, BAK1,
WRKY40, AT4G16008, FRO1, AT1G16950, IDL3, EM1, LCR49, AT2G27770, AT2G40070, RLK1, AT2G36355, AT2G33170, MYB20, LTL1, AT1G66180, FER2, AT3G18570, AT3G45243, AT1G50790, AT5G50290, AT5G25840, AT5G49420, AT2G41415, AT3G45810, AT1G29660,
AT3G43510, GRF12, AT3G62380, AL7, AT2G47090, AT1G49290, AT4G21902, RLM1, AT5G43420, PLC1, PES1, AT5G35923, AT5G24890, FUT8, AT3G27331, AT3G25460, OPR1, DGAT3, AT2G15850, AGL102, ROP2, CTEXP, AT3G58240, AT5G47530, AT3G26511,
CRK24, HIPL2, AT2G19350, AT3G42190, AT4G01610, HSF4, AT5G50450, AT4G05370, AT4G26540, AT3G44370, CBL6, AT2G11778, AT2G24330, GRP19, MYB79, TRM3, NF-YC8, CYP712A2, AT1G52700, AT3G28570, AT5G21940, AT2G25605, AT1G60420, NAC052, AT1G13609,
AT2G02570, AT1G51020, AT5G10660, COBL2, AT2G43930, ROT3, EB1C, AT4G31680, ADR1, AT3G03610, AT3G32465, AT5G04830, AT5G53775, AT3G54130, APT5, XLG2, AT1G36730, AT3G53960, AT1G24575, ATTPPA, ZIP6, AT5G66440, AT3G04545, AT4G22240, AT5G17980,
AT4G03150, NFU5, MYB73, SNAP33, J8, LOX4, AT4G29250, ENDO5, AT1G32930, AT5G49760, AT5G39110, AT4G05340, HSBP, AT3G10680, AT1G31490, AT1G50980, AT2G38840, ARAD2, CRF1, AT5G41620, AT2G30220, AT1G14390, AT1G30820, AT5G30942, RLP53,
CRK13, AT4G17713, AT5G51540, AT2G37730, AT1G27040, GTG2, AT4G36860, AT2G19220, MIR319a, AT1G20540, AT3G33163, ORC4, emb1187, AT3G59170, AT2G44830, AT5G55420, AT3G09760, XIC, SNZ, AT3G16330, AT1G23390, AT3G42090, WHY1, AT4G12423, OCT6,
DAW1, AT3G51130, CID7, AT2G05200, TBL34, AT2G18820, AT3G62650, AT2G28590, AT5G39330, AT1G41835, GATA5, AT1G77530, AT1G19650, AT3G52800, AT1G23460, AT5G65990, AT5G65290, PGAZAT, AT5G01790, MEF18, AT2G41330, AT1G26680, AT1G66820, RHD6, RPL,
AT5G18090, AT5G06010, AT1G23205, UPL1, AT1G11960, TPPD, AT2G14880, BRG2, scpl46, bZIP7, QC, AT5G43440, AT1G09176, AT4G16200, RBOHA, AT5G18460, NTL, NUC-L2, MIR157b, CIB1, AT3G03880, AT3G59440, AN, RLP36, AT1G51000,
WOX11, AT4G06529, AT4G16040, CKA1, AT1G58245, AT1G20920, AT4G30040, AT1G50970, TBL11, AT2G24240, CPK17, AT4G02420, AT1G11990, AT5G03890, AT3G45220, AT4G02480, AT1G59630, CLPB3, AT1G49832, ABAP1, AT2G36690, KEA4, FBP, AT2G02290, AT4G01575,
AT1G64910, AT2G37200, AT1G16170, SK13, AT1G14688, RABG3B, CHX24, AT2G12475, AT5G34870, AT3G05935, AT4G02740, AT1G23270, AT1G54200, AT3G21570, BGL2, AT3G56280, GDPD3, UGT84A3, AT1G62170, AT5G48560, ATM1, AT3G29240, AT5G56690, AT4G14250, AT5G19090,
ABCG41, AT5G54130, AT1G04350, AT2G11970, AT1G27290, AT3G61690, AT5G64450, AT5G28469, AT1G80831, AT3G29641, SOM, NPY4, AT1G66780, AT1G67105, NET1A, AT5G23413, CIPK20, AT3G26612, ABCD1, AT1G65120, AT3G52830, AT3G22440, AT3G26742, REV, ABCB12,
scpl10, CLE20, LOX6, CRT1, AT2G36950, KCS8, AT5G41750, PAP26, SHN1, AT5G15940, AT1G68110, AT4G30260, ENODL18, NAM, CHX11, HTA13, AT5G66960, PMH1, AT3G44060, AT1G53780, AT5G41730, AT2G03010, AT3G58450, PERK11, AT5G58120,
AT1G42580, AT3G21040, AT3G01015, ATM, AT3G17265, AT1G02070, AT5G46170, RGF2, AT1G64625, AT3G05270, AT1G53440, AT3G56230, AT4G25845, AT2G24960, SDH7, AT3G10986, ISU2, TTG2, AT1G22160, AT5G10946, AT1G70720, ECA3, AT2G31930, AT4G34215, AT5G57410,
AT1G26790, AT4G30910, CYP82F1, AT2G28490, SUVH4, AT2G35585, AT1G43785, PERK5, AT3G44796, AT4G03975, DAN1, AT4G04690, AT3G59240, XTH20, PIE1, VEP1, TAF11b, AT5G44005, AT2G25380, AT1G02650, NET4B, AT1G73760, AT2G35420, VHA-A2, LTP4,
HB18, HAT22, AT5G03020, RLP23, AT5G35050, LAG13, AT3G43622, AT3G60110, AT3G13226, SK7, MAF3, SOBIR1, HDA05, AT2G42180, AT3G28223, AT1G69990, AT1G71140, IDD4, NIC1, PUB22, GLR2.3, AT1G09310, AT3G16780, AT4G21970, AT5G55330,
AT5G42210, AOX1B, AT1G55440, STP4, AT1G63640, AT2G02050, PLIM2b, CYP86C2, AT5G23550, PA2, AT4G21910, AT1G14518, EMB2271, CLPS5, AT4G30350, AT3G10912, TH8, AT5G09280, AT4G00752, EMB2771, CHX9, AT3G24840, AT3G24065, AT3G48209, AT1G67510,
BZIP28, AT4G26460, LRX1, BGAL14, AT1G31080, AT4G16190, AT2G34224, ACX2, CRK8, ADF4, AT1G36420, AT3G42390, UBC35, AT3G19460, GILP, PTAC13, AT3G53270, AT1G11100, RKL1, AT5G12270, SRF4, AT3G61111, AT4G37295, AT5G05180, AT3G30214,
AT1G24430, AT4G01640, AT2G31460, AGO2, AT3G58795, KICP-02, SADHU10-1, SPL5, AT1G56670, AT5G33441, AT2G25050, RMF, AT2G36440, AT3G33055, AT5G62820, ARF23, CYP705A12, AT1G78030, AT4G19006, PCAP1, AT1G47625, LCBK1, AT3G25600, AT2G33090, TRN2,
VND1, AT4G25740, DOF2, AT1G14260, ABCG17, UBQ11, PHT1;9, AT5G04010, AT2G06950, SLAH1, PES2, AT1G37999, D27, RNS1, AT3G44770, AT1G66475, CYC1BAT, CIPK22, MIR823, IQD19, AT1G17430, SDD1, AT1G30320, AT5G02090, AT1G30935,
AT4G26055, ML4, AT1G80960, FUT11, AT1G04295, ATFP8, AT1G22350, MAC5C, ATAUX2-11, ABCA2, ARI10, AT2G20100, AT5G18420, SDG29, AT1G69460, CYP710A1, HAM2, AT1G76050, AT1G51355, AT2G23870, AT2G11891, AT5G39480, AT5G43620, AT1G77830, AT5G17500,
AT4G21880, AT2G14370, AT5G23840, AT2G14440, AT4G28140, AT4G02465, ABCG4, AT4G06526, AT4G23540, AT4G36770, AT3G05320, AT3G23870, KNAT1, EIF4A1, RK3, AT5G24180, AT5G21080, AT3G31950, AT3G28170, NCED4, AT4G10740, AT2G29370, SVL2, LSH5, CCP3,
RTFL9, LCR66, PTAC16, FRB1, AT5G36210, AT3G27520, AT5G08250, NHX2, AT3G25550, AT5G54950, ROPGEF2, CRK3, VOZ2, BIGYIN, AT2G02795, AT5G27500, AT3G51340, AT5G26114, AT1G63720, AT1G32250, AT1G23070, NHL25, AT3G30714, AT4G22770, AT1G30940,
AT1G12000, ATMAP65-6, AT5G18850, AT4G14610, AT1G64050, AT3G58330, AT5G16240, AT1G69070, AT4G02630, SCRM2, AT3G24210, ECT6, AT5G26130, DPE2, ACS2, DIR6, emb2204, CPK24, AT2G04305, AT4G17210, AT5G02660, CYP71B21, AVA-P4, PDE337, TCP16,
MYR1, SRS2, CYSA, ARA4, AT5G22310, ICME-LIKE2, AAR3, AT3G20980, AT4G06479, AT1G73040, MIR169b, XTH3, UGD3, TET6, AT3G02500, TGG2, AT5G20885, AT3G46384, CSLB02, AT5G55790, BON1, AT5G58110, AT2G35260, AT1G55770, GH9B14,
AT3G23880, AT5G09430, AT5G44990, AT5G28730, RLP21, ATPMEPCRD, AT1G50120, AT1G68660, EDA5, SUS4, UMAMIT4, SRS7, AT5G16610, AT4G32680, AT3G44605, AT4G37250, AT1G62695, AT2G16660, AT3G25597, NF-YA10, GTR2, AT1G23180, AT1G61600, AT1G51870, GLR3.4,
AT2G44760, emb2191, PRA8, ASE3, RPL34, OFP2, NRPD2B, MLP168, ELIP1, AT2G30450, AT4G32290, CSLG1, AT5G25310, XTH11, AT5G58820, AGK2, IDD2, AT1G04680, HOL2, AT4G16360, RAV1, KT2/3, AT2G17740, AT2G32560, GH9B5,
AT1G23230, AT3G45110, AT5G34835, sks15, AT4G19670, AT3G33070, AT4G05310, AT4G01960, AT3G28193, AT1G03020, AT5G43950, AT1G07120, AT4G24320, ALPHA DOX2, AT1G36406, AT5G17847, AT4G20080, AT5G20700, AT5G26620, AT5G28237, XRN4, AT3G50520, SEX1, MSR1, AT5G10770,
AT5G09560, PAC1, AT1G35465, AT4G11950, AT1G13200, emb2731, NRT2.4, AT5G14210, YAB2, AT4G15390, AT1G54230, AT5G27300, AT1G66920, AT5G46640, AT2G34280, AT3G15770, UMAMIT22, MYB42, RIC4, BAT1, AT1G79520, AT4G39700, SULTR1;3, AT5G66080, WAK4,
AT3G24250, SmD3, AT4G13620, PAO1, AT5G60160, AT2G45520, AT5G11470, AT3G19085, AT4G22730, AT3G26820, AT2G19410, AT3G25490, AT4G29700, KNAT4, AT4G00893, AT5G47440, AT2G36240, GSTU14, AT1G55680, AT5G28523, AT5G49580, AT5G42223, AT5G04267, CHI, AT3G44757,
HCF173, AT3G17740, AT3G54570, AT5G02970, AT5G50150, AT3G16180, AT2G31850, AT2G10440, NFD4, AT3G51190, AT5G43745, OTP87, ZF2, AT1G52315, AT3G04900, AT4G15060, PBS2, AT5G22930, AT5G01090, AT1G16270, AT3G43760, AT1G56380, NAC13, AT3G44220, DSEL,
AR781, AT4G09870, PUM9, NRPD2A, DREB2A, UBP11, AT3G23530, SPPL5, GPT2, AT1G34570, AT2G13700, RLP12, AT5G07215, FLA15, AT3G45730, AT5G06330, VOZ1, AT2G46735, AT1G35820, AT2G25310, TRM15, AT1G69840, AT3G27150, EXO70H5, AGO7,
AT2G16220, AT1G54950, AT3G21215, AT1G69860, AT5G49060, AT2G01810, AT1G52190, AT4G10200, AT1G76600, XDH2, AT5G38710, AT1G24220, HVA22B, AT2G14840, AT1G11240, AT2G01600, AT5G09480, AT5G39990, CWINV5, AT1G32160, AT3G10460, AT2G34740, DMS11, AT1G66420, AT1G28720,
AT1G30760, LPAT3, AT1G65200, AT4G09100, AT5G37430, SAL2, CYP88A3, ARPC1A, RCD1, SHY2, AT3G62840, AT4G34170, CHX20, SBT1.3, CESA10, AT5G35736, AT4G01150, SUMO2, AT3G62590, AT5G41060, YUC8, AT4G30600, AT3G55700, LAC8, OTP82,
PAP13, AT2G22530, PRA1.B3, AT3G42622, AT4G24780, TK1b, PBL1, AT3G24100, AT5G67220, AT1G29110, AT1G11608, GulLO6, MAPKKK20, AT3G15570, AT2G13335, AMR1, AT4G27597, AT2G29010, AT1G29160, EXPB4, U6-26, AT5G47250, TRFL8, CYP707A2, AT2G35945,
AT2G40116, CRK27, PSAD-1, AT5G35730, AT5G38520, PSBO2, NCS1, AT1G67645, AT5G43870, LYK3, AT1G60525, RNS3, AT5G40180, AT4G09470, AT1G12960, AT1G27480, AT4G21300, AT1G48450, ATKRS-1, NAP1;4, AT1G52620, FUT4, AT3G09330, AAP1, AT1G14340,
AT2G27270, AT3G10590, AT2G38820, AT3G27770, AT1G14270, AT4G31110, NAC023, AT2G27520, AT4G16045, RPI2, AT1G16650, AT4G18501, XIE, ATL8, AT2G02770, GH9C2, RWA1, RK2, LAC12, AT2G30115, PE11, AT2G23440, AT3G01350, DREB2C, AT2G21440,
AT1G27170, PMT2, AT5G14470, RHD2, cPT4, AT5G54930, EXPA9, AT2G18890, AT1G11125, AT2G04080, AT5G55640, AT3G29037, AT3G49440, AT3G60540, AT4G35380, ETP2, GS2, AT3G06142, DWF4, DBP1, AT2G20080, AT3G47050, HMGS, AT4G21630, AT1G02020,
ERL1, AT1G18470, LEJ1, FBH1, AT2G46620, AT3G06270, CYP96A3, AT2G11530, AT2G17850, AT5G39890, AT2G34610, ABCB18, SYD, ICK1, TLP1, AT4G03876, AT4G22960, AT2G33320, AT4G31470, NYC1, emb2076, OBP1, AT3G43220, TIFY8, AT5G63340,
AT5G20220, AT1G17270, NET2C, AT2G42960, AT5G28880, PnsL2, AT3G30839, AOR, AT5G16120, AT3G42180, AT3G50190, AT3G29300, ECA4, AT1G53370, AT5G40140, NANA, SMO1-1, AT5G34846, NRT1:2, AT2G19880, AT3G03920, AT4G23740, AT1G14670, AT3G45500, ATSYTF,
AT4G25930, AT4G32080, AT2G07540, YUC11, LECRKA4.2, DUT1, AT1G19540, AT1G25240, SDP6, RKP, TON1A, NAC047, AT3G03960, HAC12, TOPP9, AT5G22550, AT3G50610, AT5G19860, AT4G36700, AT1G56630, WAK3, AT4G04990, AT5G17090, AT1G42610, AT5G67350,
AT5G34945, AT1G62660, AT5G63410, GDC1, AT1G04670, PYK10, GSO1, ROT4, PTR5, AT3G47190, AT4G17780, TUA2, ESM1, ABCB17, AT3G63050, DCL4, AT1G48220, AT1G74460, KEU, RR17, AT1G76770, AT5G30852, SCPL7, U1A, AT3G44705,
AT1G69890, AT5G04780, SIP3, AT5G37476, AT5G36297, WPP3, AT5G14700, AT3G44940, AT2G27505, AT4G12160, GLP5, HDG11, AT2G46780, AT1G63430, AT1G31710, AT4G01023, AT5G08305, TTA1, AT1G35535, MPL1, sks14, BCDH BETA1, AT1G05785, AT1G73875, AT1G29080,
SDR3, AT1G30350, AT1G07520, TCP9, AT2G14060, AT2G30925, AT4G11300, ALDH10A8, AT2G33300, AT2G16750, ABCG12, PUP3, AT2G03915, AT3G20650, AT1G12870, AT1G65560, A/N-InvF, AT1G03610, AT5G11242, AT5G23360, AT4G14805, GUT1, RSL1, GCP4, AT1G69110,
AT2G16018, AT1G76705, AT5G51195, ABCG30, CML30, LPP4, AT1G04150, TAPX, AT4G16235, FMO GS-OX1, EPR1, NRT2.3, AT1G55615, AT4G04980, AT3G22961, CYP710A3, AT5G61950, SK10, AT4G10300, AT1G50270, AT5G61750, HAT1, AT5G02385, AT3G59450, AT5G17830,
LGO, AT3G20360, AT1G11440, AT4G19970, AT1G69630, AT3G50120, AT5G65615, emb2737, AT5G42505, SP1L3, BT1, AT5G56960, CYCP4;3, AT1G58561, AT1G18390, sks12, AT5G44310, AT1G02570, AT3G21330, AT1G52210, AT3G10720, AT5G42930, AT3G22436, AT5G30207, AT5G45320,
AT3G27400, MSS3, AT5G37550, WRKY17, AT4G39670, RWP1, AT1G12330, CER1, AT1G28020, MSRB2, BOP1, AT1G44120, AT1G16740, AT5G56310, AT5G18140, AT1G47940, AT1G13540, AT2G40450, AT1G27670, REM22, AT3G46850, PSBP-1, PEX3-1, AT2G03550, AT5G24070,
AT5G13920, AT2G17210, SYP125, AT2G19825, AT3G45190, AT1G03390, AT3G01430, bHLH071, AT3G18230, AT1G27260, CMPG1, SEOR1, AT5G07800, AT2G25480, AT5G36190, AT1G33350, COBL11, AT1G29025, AT2G02660, AT1G51840, AT5G38620, AT3G16680, CRK14, SPL4, AT1G13410,
AT5G03460, AT3G01190, AT1G11265, NPH3, AT3G42313, AT3G24780, AT2G17670, NTRC, ROPGEF11, AT1G64620, AT1G50390, AT3G44640, LCV3, AT4G33150, AT5G54760, CYP82C4, EC1.3, AT2G45120, AT3G47980, cycp3;1, AT3G09320, OCT5, AT5G56830, AT5G54300, WRKY51,
PDE247, Tudor2, PKR2, AT2G43150, AT5G18780, PRK3, AT4G17800, AT2G26210, AT3G13630, AT5G51110, UBC33, AT5G49040, AT1G65810, AT1G49470, AT3G10320, TSBtype2, TET14, AT2G25790, CEN2, PP2-A3, AT5G60070, AT1G18610, TBL43, AT1G48400, HDG1,
AT1G42470, AT1G44020, AT1G60460, AT3G10540, AT5G47460, CRF7, AT2G15815, AT2G25185, AT1G24485, AT5G42323, OPR2, AT2G39870, CHX17, WR3, AT1G15560, scpl17, AT2G23230, DRP4B, AT1G22420, AT3G22030, AT2G39855, AT1G64830, AT5G67550, AT3G21650, AT5G05282,
BGLU9, RHS12, AT2G24760, AT3G14760, AT1G72900, AT5G39095, NRAMP2, AGL94, OPS, AT4G08740, AT3G19470, AT2G17960, AT4G36680, HIPP27, AT3G16850, AT5G04480, bZIP1, LON4, PLA2-GAMMA, CEP1, MYB81, AT5G58160, AT1G34160, AT5G47435, MYB101,
ACS, AT4G38052, BGAL12, AT1G61540, TIP4;1, AT3G52330, AT3G19610, AT2G22890, EXO70G1, AT3G54100, AT1G65110, AT4G14740, ZW9, TRM30, NADP-ME3, AT5G35860, AT5G42050, AT3G55920, PAS2, VPS2.3, AT1G30440, AT5G49301, PUB15, LCR67, PUB18,
AT4G34560, AT3G56330, ALY3, AT1G56612, AT1G52140, AT1G30170, AT3G07620, AT3G15720, RGE1, AT5G63710, AT1G11230, GBF3, SAUR15, BZIP25, TPR2, AT1G71690, AT5G17750, TEL1, AT1G29020, AT5G41420, AT3G15680, AT2G11350, TES, CYP78A10, BLH5,
ARF16, AT3G42054, AT1G79480, EDS5, PHB5, AT1G50280, AT2G23755, GSTF12, AT4G35905, IQD7, PHT1;7, AT4G00530, AT3G08490, ERF6, AT1G59740, AT1G50210, AT1G61750, AT3G25850, AT2G45700, LARP6c, RALFL29, AT3G09870, FP3, AT1G45063, AT5G66740,
AT1G51830, AT3G29265, HSFA7A, rps15ae, AT5G54148, AT2G14535, AT5G05657, AT2G26695, AT1G56040, AT4G15040, AT3G20870, AT2G42470, MEE32, AT3G53040, PIP5K9, AT2G29160, AT5G42570, AT5G33421, AT2G39710, AT2G25735, CYP704B1, AT1G53023, ATG6, ILL6, AT5G25955,
GSTT1, NIMIN1, AT4G36390, AT3G59260, AT1G14910, AT5G19570, AT2G03200, AT3G59070, TPPJ, GIS, AT1G30930, HUB2, PDV2, AT2G02720, AT3G28900, AT3G06125, SMG7, AT2G04220, CLE11, AT1G72100, AT3G52550, ARD3, AT3G26510, ABCG15, AT5G22180,
AT4G13680, AT1G52220, RPK1, TBL26, AT2G35120, AT5G15480, AT2G16900, MYB97, AT4G09540, AT5G53100, AT5G20580, AT4G19910, AT3G06070, SAC51, MC8, AT3G19274, AT1G76250, AT1G37113, AT4G11610, PRX52, AT4G16530, GLP9, PLDP2, AT1G29640, AT1G20550,
AT5G37540, AT2G16019, ABCB1, AT5G53500, AT5G13260, ABH1, AT4G38030, PTAC17, AT3G56891, AT2G32350, AT3G07195, AT4G28790, AT5G53850, SPL10, AT3G24690, DUR, AHL1, DRP5A, AT2G25975, AT2G44390, WNK2, AT2G21780, AT3G49630, OXS2, DAR7,
AT3G29340, AT2G22942, AT4G03220, AT3G17410, AT1G17744, AT4G11550, SIM, AT2G44940, CRTISO, AT5G35932, RDM1, AT5G34868, AT5G11990, MTPA1, ABCI12, TAT7, AT4G22265, GAE6, AT2G18540, AT4G38950, AT1G66870, AT2G41050, AT2G02430, AT1G61760, AT2G13850,
AT5G12900, AT4G16720, AT2G21550, AT3G59640, AT2G44000, AT2G43700, AT1G03440, UPS4, AT1G66010, BHLH100, AT5G20310, AT1G10110, AT1G67240, AT3G56590, PLP9, LpxB, AT4G26130, AT4G37180, GAE3, YUC5, CYP71B26, ABCG1, AT1G26850, AT5G57670, AT1G51890,
AT3G56080, CID10, AT3G22970, AT3G51700, SAUR20, AT3G24750, AT2G38150, AT5G07140, AT5G43390, AT3G07670, AT3G62850, BLH8, AT2G10770, AT3G24230, PGSIP1, AT3G27450, AT3G62970, AT2G41970, APX5, ALDH3H1, DGR1, ABCC7, ROPGEF9, NF-YC7, ZIP4,
MDP40, AT3G26260, AT1G11380, AMT2, AT2G41610, PSB28, AT3G57800, AT5G47306, AT1G74820, AT5G06740, AT5G54480, Cand8, AT3G24615, AT5G53020, AT2G36040, AT2G19180, AT2G47870, AT1G12150, AT1G26200, AT1G62870, AT4G05583, AT4G22940, AT1G45120, AT1G72490, AT5G49525,
AT1G48598, AT3G50674, AT1G48670, AT1G44970, AT1G26620, AT5G24940, AT5G63085, AT1G15850, BBX15, UBC9, AT4G34555, AT5G41550, ARCK1, AT3G12840, AT5G50345, AT3G59110, AT1G20270, AT1G69190, LAX3, RTFL10, AT3G04200, PUM19, SULTR3;2, AT5G55410, SYP61,
GUN1, iqd17, AT2G43235, MYB70, AT4G39795, AT3G46540, AT2G16960, AT1G75170, AT2G38580, AT5G25800, RBOH F, AT2G44070, DXPS1, AT5G35045, AT2G05430, EDA24, ABCI16, AT3G33545, AT1G70200, AT5G61710, AT1G55690, AT5G49170, AT4G36580, AT5G17960, CLE26,
AT4G15450, AT1G21000, AT5G53540, AT4G35510, COL5, CYP77A4, AT4G16155, AT4G10660, AT1G60750, AT5G16720, AT3G01400, GLR2.7, EDA18, AT3G43710, AT2G16450, CYP76C5, AT1G63190, AT1G28323, AT1G69485, AT3G04000, UFO, AT4G15520, CDSP32, AT2G42990, FQR1,
AT4G10390, CNGC18, MPK16, MPK7, AT1G21480, AT3G29800, AT5G56260, GDU2, AT5G11840, AT2G10260, AT2G16520, NAC090, AT3G46070, AT4G03340, AT4G31570, RLK, AT5G46270, AT1G75900, RFC1, AT3G29431, AT4G34920, AT3G44935, CYP707A1, DELTA-TIP, SEC15A,
PAP25, AT2G28790, SUC9, AT5G49990, PEN2, PCS2, MYB78, TTL1, AT4G15730, AT5G60140, AT3G63210, RAC10, AT3G26140, AT2G12025, PGR7, GPAT6, AT3G30836, AT5G57760, AT4G12590, APO2, AT5G67411, AT1G75230, AT5G54145, AT1G28690, GPX8,
AT4G22380, AT1G04230, SDR2, AT1G63060, AT2G07550, AT1G70640, AT5G35926, KCS1, AT2G37470, UMAMIT21, FASS, AT2G31210, AT4G17840, AT5G05880, AT2G23149, AT5G31702, CRF6, NUDT11, AT1G55410, AT3G60410, AT1G80380, ISU1, BAP2, AT5G57820, AT3G30778,
KEA2, AT3G59870, AT5G14860, AT4G11340, AT1G78070, AT5G18755, CER2, AT4G00940, AT1G77770, AT5G43770, CKX5, AT5G10730, AT3G23510, AT3G57440, TRE1, CYP71B4, FDM3, ATBETAFRUCT4, AT1G76620, ABCC13, AT1G12230, AT1G13930, RPM1, AT5G16250, AT5G18260,
AT3G28590, AT5G45120, NOL, AT3G01890, GXMT1, CKI1, CYP96A15, ACC2, AT5G04910, AT1G10180, AT1G63350, AT2G21680, GEA6, AT4G03364, MYB50, AT1G34060, AT2G12320, AT3G46170, AT1G21975, AT1G46192, IQD12, AT4G13265, AT5G46040, AGD13, RTFL18,
PSKR1, AT3G20620, AT4G13590, WAT1, AT4G22758, AT5G22555, AT5G16280, MAP65-9, AT1G29420, NAC3, AT1G78450, AT3G10470, TRX2, AT3G48650, AT4G12270, AT2G15730, DJ1A, BLT, AT4G06498, TPI, AT5G23180, RPK2, AT3G29830, ACLA-2, ETR2,
AT1G29100, AT5G24080, DOF4.7, AT5G13140, AT5G28892, CYP705A16, SDG4, PYD4, PLP8, AT3G44264, AT2G23680, KP1, GH9B18, AT2G36780, AT3G53690, AT1G29240, AT1G73860, AT1G04380, AT3G44755, AT1G43886, ACHT4, AT5G25550, AT5G47000, AT1G72800, ATBFRUCT1,
AT4G19050, AT1G17340, AT2G20670, TTN1, AT2G40200, scpl48, AT3G21470, IAGLU, AT1G57860, ATL5, AT4G06510, AT3G19800, AT4G33040, VEL1, AT4G28650, PLL5, AT3G01880, LCV2, AT5G61360, AT1G17360, AT5G51500, AT1G22651, AT4G21437, HDA7, AT3G10430,
AT5G44050, ARF11, AP19, AT3G11070, WOX10, AT1G26970, AT1G58122, AT5G03795, AT5G28145, AT1G34580, PDF2, AT5G44578, AT1G42240, TRFL1, RLP54, SK21, HXK3, HAG1, EDA12, AT5G06570, ACS8, AT5G28894, NRPE3B, EXO70H8, AT5G47050,
AT5G25754, STP11, ABCB11, AT1G31730, TAS1B, WVD2, P4H13, NDA2, AT5G45840, UCH1, AT5G49900, AT5G57730, AT1G52540, GA20OX4, AT4G21700, AT5G50120, AT4G24840, CHR1, AT5G60285, AT3G44096, AT1G66810, AT2G10990, AT3G44760, AT1G68350, AT4G07990
